Organism: Canis lupus familiaris
Source: Gene Ontology annotations
Aspect: molecular function
Evidence codes: IEA electronic annotation

Genes annotated directly: enables, IEA (24):
- ABL1 (ABL proto-oncogene 1, non-receptor tyrosine kinase)
- AFAP1 (actin filament associated protein 1)
- AFAP1L2 (actin filament associated protein 1 like 2)
- ARHGAP5 (Rho GTPase activating protein 5)
- CCDC88A
- CTR9 (CTR9 homolog, Paf1/RNA polymerase II complex component)
- DAG1 (dystroglycan 1)
- DLC1 (DLC1 Rho GTPase activating protein)
- INPPL1 (inositol polyphosphate phosphatase like 1)
- JAK2 (Janus kinase 2)
- KHDRBS1
- KIT (KIT proto-oncogene, receptor tyrosine kinase)
- LAX1 (lymphocyte transmembrane adaptor 1)
- LCK (LCK proto-oncogene, Src family tyrosine kinase)
- NLK (nemo like kinase)
- NUP62 (nucleoporin 62)
- PAG1 (phosphoprotein membrane anchor with glycosphingolipid microdomains 1)
- SH2B2 (SH2B adaptor protein 2)
- SH3PXD2B (SH3 and PX domains 2B)
- SKAP1 (src kinase associated phosphoprotein 1)
- SLAMF1 (signaling lymphocytic activation molecule family member 1)
- SYK (spleen associated tyrosine kinase)
- SYNGR3 (synaptogyrin 3)
- TRPV4 (transient receptor potential cation channel subfamily V member 4)

GO term: SH2 domain binding
Binding to a SH2 domain (Src homology 2) of a protein, a protein domain of about 100 amino-acid residues and belonging to the alpha + beta domain class.
Identifier: GO:0042169
Parent terms: is a protein domain specific binding
